CCR5
Homo sapiens, Harmonizome dataset Pathway Commons Protein-Protein Interactions

chemokine (C-C motif) receptor 5 (gene/pseudogene). This gene encodes a member of the beta chemokine receptor family, which is predicted to be a seven transmembrane protein similar to G protein-coupled receptors. This protein is expressed by T cells and macrophages, and is known to be an important co-receptor for macrophage-tropic virus, including HIV, to enter host cells. Defective alleles of this gene have been associated with the HIV infection resistance. The ligands of this receptor include monocyte chemoattractant protein 2 (MCP-2), macrophage inflammatory protein 1 alpha (MIP-1 alpha), macrophage inflammatory protein 1 beta (MIP-1 beta) and regulated on activation normal T expressed and secreted protein (RANTES). Expression of this gene was also detected in a promyeloblastic cell line, suggesting that this protein may play a role in granulocyte lineage proliferation and differentiation. This gene is located at the chemokine receptor gene cluster region. Two transcript variants encoding the same protein have been found for this gene. [provided by RefSeq, Jul 2008] (NCBI Entrez Gene Database, 1234)

Link: http://www.ncbi.nlm.nih.gov/gene/1234
Set type: interacting protein
Association: protein-protein associations from low-throughput or high-throughput protein-protein interaction data
Measurement: association by data aggregation

Genes (47):
- CCL7 (C-C motif chemokine ligand 7)
- PSMA5 (proteasome 20S subunit alpha 5)
- TXK (TXK tyrosine kinase)
- CREB3 (cAMP responsive element binding protein 3)
- CCL16 (C-C motif chemokine ligand 16)
- LCK (LCK proto-oncogene, Src family tyrosine kinase)
- GNAI1 (G protein subunit alpha i1)
- STAT1 (signal transducer and activator of transcription 1)
- CCL5 (C-C motif chemokine ligand 5)
- STAT5A (signal transducer and activator of transcription 5A)
- CXCR4 (C-X-C motif chemokine receptor 4)
- ARL6IP5 (ARF like GTPase 6 interacting protein 5)
- CCR2 (C-C motif chemokine receptor 2)
- CTBP2 (C-terminal binding protein 2)
- AFP (alpha fetoprotein)
- ARRB2 (arrestin beta 2)
- GNAI2 (G protein subunit alpha i2)
- GNAO1 (G protein subunit alpha o1)
- PTK2B (protein tyrosine kinase 2 beta)
- PTK2 (protein tyrosine kinase 2)
- CCL13 (C-C motif chemokine ligand 13)
- CCL4 (C-C motif chemokine ligand 4)
- JAK2 (Janus kinase 2)
- DNM2 (dynamin 2)
- MYH9 (myosin heavy chain 9)
- CST9L (cystatin 9 like)
- STAT5B (signal transducer and activator of transcription 5B)
- GNAI3 (G protein subunit alpha i3)
- CCL2 (C-C motif chemokine ligand 2)
- CCL8 (C-C motif chemokine ligand 8)
- STAT3 (signal transducer and activator of transcription 3)
- ETV5 (ETS variant transcription factor 5)
- IL24 (interleukin 24)
- GRK2 (G protein-coupled receptor kinase 2)
- GRK3 (G protein-coupled receptor kinase 3)
- CCL3L1 (C-C motif chemokine ligand 3 like 1)
- ARRB1 (arrestin beta 1)
- CCL14 (C-C motif chemokine ligand 14)
- GRK6 (G protein-coupled receptor kinase 6)
- CD4 (CD4 molecule)
- CCL11 (C-C motif chemokine ligand 11)
- JAK1 (Janus kinase 1)
- GNAQ (G protein subunit alpha q)
- PIK3R2 (phosphoinositide-3-kinase regulatory subunit 2)
- ORM1 (orosomucoid 1)
- CCL3 (C-C motif chemokine ligand 3)
- PRAF2 (PRA1 domain family member 2)
